# neurodevelopmental disorder with cardiomyopathy, spasticity, and brain abnormalities

Organism: Homo sapiens
Source: Alliance of Genome Resources disease annotations
Evidence codes: IAGP association of genotype and phenotype

An mitochondrial metabolism disease characterized by global neurodevelopmental delay, severely impaired intellectual development, poor overall growth, spasticity of the lower limbs resulting in gait difficulties, and progressive hypertrophic cardiomyopathy or cardiac developmental anomalies that has material basis in homozygous or compound heterozygous mutation in the SHMT2 gene on chromosome 12q13.3.

Associated genes (1):
- SHMT2 (serine hydroxymethyltransferase 2): implicated, IAGP

Identifier: DOID:0070543
Synonyms: NEDCASB; SHMT2-RELATED CONDITION
Parent terms: is a cardiomyopathy; is a autosomal recessive disease; is a mitochondrial metabolism disease; is a Neurodevelopmental Disorders; is a Muscle Spasticity; is a amino acid metabolic disorder
